GO term: protein folding in endoplasmic reticulum
Species: Danio rerio
Database: Gene Ontology annotations
Description: A protein folding process that takes place in the endoplasmic reticulum (ER). Secreted, plasma membrane and organelle proteins are folded in the ER, assisted by chaperones and foldases (protein disulphide isomerases), and additional factors required for optimal folding (ATP, Ca2+ and an oxidizing environment to allow disulfide bond formation).
Identifier: GO:0034975
Synonyms: oxidative protein folding; protein folding in ER
Parent terms: is a protein folding
Aspect: biological process
Evidence codes: IBA biological aspect of ancestor; IEA electronic annotation

Genes annotated directly (2):
- ero1a (endoplasmic reticulum oxidoreductase 1 alpha): involved in, IEA; IBA
- ero1b (endoplasmic reticulum oxidoreductase 1 beta): involved in, IEA; IBA
